Organism: Homo sapiens
Source: MSigDB 2026.2.Hs, GO biological process

Members (7):
- GGT7 (gamma-glutamyltransferase 7)
- KEAP1 (kelch like ECH associated protein 1)
- MACROH2A1 (macroH2A.1 histone)
- MCTP1 (multiple C2 and transmembrane domain containing 1)
- MIR132 (microRNA 132)
- RBX1 (ring-box 1)
- USP25 (ubiquitin specific peptidase 25)

Gene set: GOBP_NEGATIVE_REGULATION_OF_RESPONSE_TO_OXIDATIVE_STRESS
negative regulation of response to oxidative stress
Exact source: GO:1902883
